Myeloid cells, Nose
Homo sapiens, singleCellBase

Papers: Activation of the 15-lipoxygenase pathway in aspirin-exacerbated respiratory disease
Tissue: Nose

Markers, PMID 32371071 (2):
HLA-DRA, CYSLTR2
